Organism: Caenorhabditis elegans
Source: Alliance of Genome Resources disease annotations
Evidence codes: IEA electronic annotation

Associated genes (1):
- ceh-28 (Homeobox protein ceh-28): implicated via orthology, IEA based on NKX2-5 (Hsa), Nkx2-5 (Mmu)

Disease: atrial heart septal defect 7
An atrial heart septal defect that has material basis in heterozygous mutation in the NKX2-5 gene on chromosome 5q35.
Identifier: DOID:0110112
Synonyms: ASD7; ASD with or without atrioventricular conduction defects; ATRIAL SEPTAL DEFECT 7; ATRIAL SEPTAL DEFECT 7 WITH OR WITHOUT ATRIOVENTRICULAR CONDUCTION DEFECTS; atrial septal defect 7, with or without AV conduction defects; atrial septal defect-atrioventricular conduction defects syndrome
Parent terms: is a autosomal dominant disease; is a atrioventricular block; is a atrial heart septal defect; is a Atrial Septal Defect with Atrioventricular Conduction Defects
